regulation of synaptonemal complex assembly
Candida albicans SC5314, Gene Ontology annotations

Any process that modulates the frequency, rate or extent of synaptonemal complex assembly. Synaptonemal complex assembly is the cell cycle process in which the synaptonemal complex, a structure that holds paired chromosomes together during prophase I of meiosis and that promotes genetic recombination, is formed.

Identifier: GO:0090173
Parent terms: is a regulation of cell cycle process; is a regulation of chromosome organization; is a regulation of cellular component biogenesis; is a regulation of reproductive process
Regulates: regulates synaptonemal complex assembly
Aspect: biological process
Evidence codes: IBA biological aspect of ancestor

Genes annotated directly (1):
- SPO22 (Spo22p): involved in, IBA
